Organism: Homo sapiens
Source: Harmonizome dataset TargetScan Predicted Conserved microRNA Targets
Set type: microRNA
Association: target gene-microRNA associations predicted using conserved miRNA seed sequences
Measurement: association by computational motif search

Genes (402):
ADCY6, PLCXD3, ILF3, SEC11A, SMARCC1, RPL37, XPNPEP1, PTGER2, ZNF804A, CKS2, FOXP1, SPTBN1, APH1B, CCN1, CEP135, SCRN2, DNAAF9, HEPACAM2, CORIN, GRIA3, MAP9, POLR2M, KCNS1, SFXN1, ATRX,
TFDP2, ANKRD44, GCOM1, PHC3, F2RL1, P4HA2, MRPS14, TRA2A, SLU7, ERLIN1, H3-3A, ENOPH1, TAOK3, LINC02694, E2F5, CYP19A1, LRWD1, RAB27A, TIMM8A, PTP4A2, BCAS3, G3BP2, FBXW11, STK17A, ATXN7L1,
SMCO4, GRM5, E2F6, UBE2J1, SKIDA1, TSN, KLB, TMEM26, DDX3X, CSDE1, GALNT4, FAM20C, SLITRK3, ADGRF5, TAB2, POC1B-GALNT4, SH2B2, MTMR3, HELZ, CA10, TM9SF3, MAMDC2, DRAM1, UBE3C, ZNRF1,
TASP1, NRARP, DENND1B, TIPARP, RIMKLB, TSC1, SLC60A2, MYH10, TAOK2, CD40LG, HLA-DRA, ABCD3, QKI, ARID1A, ZNF280D, PRDM10, DNAJC21, CYSTM1, NPHP3, WDR89, RRN3, MEX3B, PALM2AKAP2, ZBTB43, MATR3,
EVA1A, YWHAG, ZMYM6, CPSF6, QNG1, PDE4DIP, UBQLN2, DTHD1, RSRC2, ADARB2, NACC1, MYCT1, MEIS2, CBR4, TWF1, DNAJB7, FUT9, FAR2, PEG10, BPTF, MAPRE1, TUSC3, CCSER1, TMEFF2, TRIM55,
NEMP1, ZNF629, ANAPC16, NAMPT, TNN, CDK8, NKAIN2, MOB3B, GNB4, SUB1, MIER3, PUS7L, ZNF662, ACVR1C, CDC27, DCP1A, LDLRAP1, FEZ2, CDH2, OR51E1, PTGFRN, DSCAM, EIF5, SON, LTN1,
PPM1D, USP50, NFASC, CPLX3, GAPVD1, NAV3, KPNA1, PTPN3, CNKSR2, PDS5B, PNPLA3, ARMC1, MAPT, PCDH18, SRP72, MEF2C, SLC7A2, RPUSD1, MECOM, RER1, TBC1D9, DCLK3, PAX6, PCBP1, TTC33,
HACD3, PPM1L, MXD1, CCDC15, GPR61, PURA, EIF4E, SH3BGRL, DDX3Y, CASK, MAP1B, C9orf72, HECW2, FNDC5, NMNAT2, PHB2, TRAPPC3, H3-3B, NADK2, PRICKLE2, PTPRT, STAG2, TOMM20, GPM6B, SLC35F6,
UBTD2, DCBLD2, COL7A1, TMEM170B, TBCK, ZNF613, BMP3, TFRC, ZNF644, REV1, NUP98, CDC25A, NEGR1, NAA30, PTPRE, TOMM40L, RETREG1, NR3C1, XKR6, CHD9, ADO, EEIG1, ADAM12, SAMD4A, CASR,
PDIA6, GABBR1, EXPH5, DNAJB9, PLAGL2, TCEAL7, MARCKS, HOXB5, GRM1, KLF9, APBB3, KLHL5, TBK1, ARFIP2, NEK9, FOXJ3, MSRB3, ESYT2, VTI1A, CORO1C, STMN4, ATP13A3, EDAR, POU2F1, SLC35D1,
C17orf100, PPM1B, KLF13, SMAD3, PRR3, UBA6, SLC4A4, PHF21A, ETV3, AHCYL1, FOXI1, CYB5B, TOX4, MYO5A, CHURC1, RNF24, ARID1B, PPFIA3, FAF2, CSNK1G1, SEMA4F, NOL3, NEUROD2, ATP9A, TMEM121B,
NETO1, ITGB3, LRRTM3, NHS, PDE4D, MRTFB, LRP6, CCDC71L, VAT1L, RALBP1, PTGER3, PPP2R2A, MAPK1, BICD2, CREB5, DPY19L4, ANKRD12, TGFB2, RAP2B, ZFP91, MOB1B, PM20D2, MTMR12, PSD2, UNKL,
STXBP5L, KLHL31, KLF12, DAG1, RPGRIP1L, DCAF7, RAB3B, ABHD2, PHACTR2, IRF1, CPEB4, PTPRD, PXDN, MBD6, AFF1, NOL4L, LARP4, MBNL3, SCAI, NOVA1, GK5, DOK6, SLC1A2, DCX, SOX11,
COL11A2, SLC38A1, HIF3A, PAPPA, NNAT, KAT7, MED13, ADCYAP1R1, SNX30, SPPL3, ILDR2, SEL1L, UBXN7, N4BP1, MIDEAS, NSL1, UBXN4, TMEM135, NIPSNAP1, KPNA4, ARHGAP5, SAR1B, GSK3B, RAB14, XIAP,
SLCO3A1, ARHGEF7, FOXN3, DSC3, WWC1, USP47, PAG1, ACVR2B, SSH2, PDK3, TIA1, PLA2G2F, SLITRK4, EPHA10, IRF2BP2, BCL2L2, QSER1, RICTOR, RIMBP2, LPP, MBD2, ZIC4, ICA1L, APBB2, THRB,
CREBZF, IPO9, SLC7A6, SECISBP2L, ZNHIT6, TNRC6B, RC3H1, ZMAT3, NAA50, UQCRB, FZD4, VAPA, PURB, PRKAA2, CUL3, NFIB, DNAJC3, ONECUT2, NFIA, SSH1, RIMS3, CLCN4, ARRB1, GXYLT1, ZNF275,
AMMECR1L, WASF2

Set: hsa-miR-4420
Link: http://www.targetscan.org/cgi-bin/targetscan/vert_70/targetscan.cgi?mirg=hsa-miR-4420
